RBM26
Homo sapiens, Harmonizome dataset Pathway Commons Protein-Protein Interactions

RNA binding motif protein 26.  (NCBI Entrez Gene Database, 64062)

Link: http://www.ncbi.nlm.nih.gov/gene/64062
Set type: interacting protein
Association: protein-protein associations from low-throughput or high-throughput protein-protein interaction data
Measurement: association by data aggregation

Genes (619):
BUD31, TJP1, CCT4, RARS2, SNU13, NOC4L, OBSL1, EHHADH, NOA1, PLOD3, KPNA2, PCBP1, LSM4, EIF4G1, LARP4, HNRNPC, HSD17B4, NSRP1, SNRPD1, ESYT2, BUD23, AKAP8, ESYT1, RBM39, RPL15,
PKP3, NOC3L, SF3B1, EIF3B, TDRD5, H1-5, RPS27, HNRNPA2B1, RBM17, AIMP1, TRMT2A, GNL2, DDX27, USP10, SLTM, MRPL9, SRSF11, RRP12, CPSF1, ZC3HAV1, ZFP91, POLD3, TRIM28, MRPL48, SLIRP,
SF3B5, CDC42, HNRNPM, RPL7A, DKC1, TFB2M, RPS7, RFC2, MICU2, RPS11, USP7, HNRNPUL1, CDK2AP1, ZFR, MRPL15, CPSF7, ATP5PO, THRAP3, DDX56, RASAL3, FBL, SRSF4, RPL36, RPL35, XAB2,
GEMIN5, NOLC1, DAP3, POLR2A, CAPRIN1, ESF1, HNRNPUL2, FMR1, POLR3C, CCT8, XRN2, HMGB2, NELFB, MRPS35, MRPS23, PRMT1, CHLSN, KCTD12, EIF3A, KHDRBS1, TOP1, PTRH2, NAT10, U2AF2, GTF3C5,
ATP5F1C, RPL21, SNRNP70, RPL23, SYMPK, ILF3, SCAF11, SNRPB2, TAF15, RPL22, GTF3C2, ATP5PB, RPL37, U2SURP, DHX8, SUPT5H, ME2, TSLIG3B, POLR1G, HNRNPA0, HSPA1B, ZCCHC8, HNRNPF, CHD3, NOP9,
CNP, G3BP1, LDHB, RPS15A, MRPS34, ATP5PD, GBF1, RPL23A, RPS18, RPA2, RPS24, IFI16, RPL26, CWF19L1, EIF3H, MRPS17, NUP155, MTHFD1L, DNAJC9, TUBB, BCAS2, PRKDC, RNMT, CPT1A, MRPL40,
XRCC6, SLC1A3, TMEM214, HADHB, EIF2S2, IMP3, RTCA, SRPRA, ALYREF, NIPSNAP1, TMEM160, RAB3GAP2, SUMO2, YBX3, MRPL18, SNRPD2, CTNND1, DDX1, KHSRP, TEFM, XRCC5, TRMT6, SNRPE, H1-2, TCP1,
RPLP1, ILF2, POLR2D, PRPF4, MRPS15, MTDH, PUS7, DPY30, FUS, UTP23, TSLIG3A, NARS2, MCM4, SMARCC1, CCT2, PRPF3, GRWD1, HNRNPH3, MRPS14, DDOST, EIF2S1, EIF3D, PARP1, RPL10, RPL38,
PSPC1, EIF3E, RPS14, CKAP5, EPB41L1, NSUN2, RBM19, UTP3, PRRC2A, PNPLA6, MRPL12, ZNF326, FGFBP1, RPL18, LAMA5, AIMP2, SRSF3, IGF2BP2, H4C6, IK, RBM15, RBM14, MTHFD1, PABPC4, SOX15,
RPS4X, RPL6, MICU1, PLCD3, RPS23, SF3B4, TP53, POLD1, MPG, DDX17, AKAP1, CAVIN1, COLGALT1, MRPS18B, DDX28, NONO, MRPS27, BYSL, MTM1, SF3B2, EMG1, PABPN1, RARS1, POLDIP3, TRIM25,
DHX15, MRPS7, RPL7, RRS1, LIN7C, QARS, MAP1S, RPS10, POLR2C, SSB, BCLAF1, TMEM109, EEF1D, SNRNP200, MAGT1, GTF3C4, POLR2E, CAMK2G, UBC, USP39, DARS1, TRIM29, PRRC2C, SDAD1, DDX18,
DDX5, CAVIN3, DNAJC13, CHERP, ZC3H11A, UBA52, S100A10, SHMT2, HNRNPU, RPLP2, FAM120A, PUF60, HSPA9, MRPS26, HNRNPL, ATXN1, AHNAK, RBM3, ATP5F1D, FAR1, MARK2, MTREX, HPSE, TARS2, NAP1L1,
ZC3H15, SRSF5, PABPC1, PLK1, UFL1, RPS6, HNRNPR, PYCR3, RPL31, RPS12, SYNCRIP, SLC3A2, SRSF1, PTCD3, SEPTIN7, MRPS2, RBBP4, CKAP4, CPSF3, LSM3, RPL27A, EXOSC4, SUPT4H1, MRPS12, COL17A1,
DDX3X, MRPS31, CHEK1, POLR1A, EIF3C, EIF4B, IMPDH2, EEF1G, KPNB1, MPHOSPH10, SNRPC, ZCCHC3, IQGAP1, MED1, SEPTIN9, NPM1, RPL24, MTFMT, CPSF2, MARS1, YBX1, AIFM1, KCNAB2, RPL19, POLRMT,
ACLY, MRM1, TUFM, RPS26, EPRS1, PUS1, PTBP1, MATR3, RFC5, RPS17, LIG3, LRPPRC, CDC5L, PRPF19, FIP1L1, EXOSC5, ERC1, EIF3M, DDX47, SLC25A3, LSM6, SMARCAL1, POLR2B, PPP1CA, GTF2I,
DAZAP1, TMPO, STRAP, RPS3A, NUSAP1, RFC1, CUL3, PPIG, AGBL1, H1-1, RPN1, RPS29, RPS2, MRPS18C, BRSK2, CELF1, RBMX, ELAVL1, RTRAF, RECQL, PCBP2, ASPH, IGF2BP3, DRG1, LAD1,
NSMAF, NELFE, SND1, NOB1, ACOT9, CCAR1, DHCR24, CHTF18, NUCLEOLIN, SNRPD3, RPS28, CELF2, DDX50, DIS3, GAPDH, PPP1R10, KARS1, HNRNPA1, LDHA, CSTF1, PES1, MRPS9, UTP14A, NOP56, CPSF6,
PRPF31, HNRNPDL, SRSF6, DDX23, AQR, CIRBP, POLD2, RPL27, SF3B3, UHRF1, AUH, CSTF3, TFAM, NSUN4, LYAR, HSPA8, YTHDF2, DDX42, LRRC59, PUS7L, MGME1, RBM27, RPL8, RPS8, NOC2L,
SRSF7, MRPL45, U2AF1, GTF3C1, MYBBP1A, RPSA, DBR1, HDLBP, TXN, DDX54, CFAP410, RPL32, EIF3L, PLRG1, RBFA, HNRNPK, SGPL1, NOP53, CCT3, SRP9, ARHGEF2, MPO, TRMT61A, PNO1, MOGS,
EEF1E1, RPL5, NOM1, SPATS2L, POLR1C, ATP5F1A, LSG1, DHX16, FASTKD2, TRMT112, H1-3, RBM12, G3BP2, RBM42, HNRNPH1, TARDBP, PHF5A, RPS9, EWSR1, NOP16, HNRNPLL, CSTF2, SSR4, EIF3K, GPATCH4,
POP1, SFPQ, RFC4, EIF3I, SUB1, HNRNPAB, C1QBP, SSBP1, LARP4B, RPS25, TUBA4A, EIF3F, MARCKS, RPL4, CHCHD1, ANXA2, ZC3H4, RSL1D1, EFTUD2, SREK1, TJP2, GTF2B, PI4KB, GNL3, RPL36A,
LSM14A, DDRGK1, MSH2, NXF1, BMS1, NARS1, HACD3, RAVER1, NOP14, PRPF6, CSDE1, NCAPD3, LARP1, EXOSC6, RPL3, HINFP, RPA3, MRPL11, MRPS28, RTCB, RFC3, DDX55, RPS3, API5, HADHA,
SRP14, PTBP3, FXR1, FUBP3, RPS13, RPL26L1, CRCP, FUBP1, NUDT21, GTPBP10, CCT6A, RPA1, LSM2, TIAL1, RBM22, HNRNPD, SART1, SLC27A2, CRYBG1, C19orf53, SERBP1, HNRNPA3, MRPS16, TECR, LSM7,
ZNF787, SNRPA1, TSR1, SRPRB, EIF4H, HEXIM1, EIF3G, HP1BP3, PRPF8, SYNE1, PLEC, MRPL41, CCT5, NAA38, CCDC86, RPS15, CTCF, DDX6, THBS1, MCM5, SRRT, DDX21, PUM3, CCT7, KBTBD7,
POLR2H, H1-10, EIF2S3, LARS1, ATAD3A, KBTBD6, DHX9, SRSF2, MAP4, YTHDF3, MCM3, HARS2, LLGL1, TOX4, POLR2I, ERH, RPL17, IARS1, EEF1B2
